Organism: Mus musculus
Source: Gene Ontology annotations
Aspect: biological process
Evidence codes: IEA electronic annotation; ISO sequence orthology

Genes annotated directly (2):
- Thra (thyroid hormone receptor alpha): involved in, IEA; ISO
- Hmgb1 (high mobility group box 1): involved in, IEA; ISO

GO term: negative regulation of RNA polymerase II transcription preinitiation complex assembly
Any process that stops, prevents, or reduces the frequency, rate or extent of RNA polymerase II transcriptional preinitiation complex assembly.
Identifier: GO:0017055
Synonyms: down regulation of RNA polymerase II transcriptional preinitiation complex assembly; down-regulation of RNA polymerase II transcriptional preinitiation complex assembly; downregulation of RNA polymerase II transcriptional preinitiation complex assembly; negative regulation of RNA polymerase II transcriptional pre-initiation complex assembly; negative regulation of RNA polymerase II transcriptional pre-initiation complex biosynthesis; negative regulation of RNA polymerase II transcriptional preinitiation complex assembly
Parent terms: is a negative regulation of protein-containing complex assembly; is a regulation of RNA polymerase II transcription preinitiation complex assembly; is a negative regulation of transcription initiation by RNA polymerase II
Regulates: negatively regulates RNA polymerase II preinitiation complex assembly
